# lung adenocarcinoma

Organism: Mus musculus
Source: Rat Genome Database disease ontology annotations
Evidence codes: EXP inferred from experiment; HEP high-throughput expression pattern; IEP expression pattern; IGI genetic interaction; IMP mutant phenotype; ISO sequence orthology

A lung non-small cell carcinoma that derives from epithelial cells of glandular origin.

Genes annotated directly (338):
- Npm1: ISO from CTD PMID:27602772
- Map3k8: exacerbates, IMP PMID:23533274
- Trp53: EXP from CTD PMID:26206333; ISO from ClinVar PMID:12700230
- Setd2: ameliorates, ISO PMID:33223508 | exacerbates, IMP PMID:28202515; ISO PMID:27687306 | severity, ISO PMID:33707235
- Kpna2: ISO from CTD PMID:27602772
- Esco2 (establishment of sister chromatid cohesion N-acetyltransferase 2): ameliorates, ISO PMID:33573689
- Cdk6: ISO PMID:10574260
- Erbb2: ISO from ClinVar PMID:15753357 | disease progression, ISO PMID:26824984
- Adamtsl3: ISO from ClinVar PMID:27993330
- Ros1 (Ros1 proto-oncogene, receptor tyrosine kinase): ISO from CTD PMID:22215748; ISO from ClinVar PMID:27993330
- Sfxn1: ISO from CTD PMID:27602772
- Egfr: ISO from ClinVar PMID:15118073; ISO from CTD PMID:22071784 | disease progression, ISO PMID:26824984
- Cd44: ISO PMID:18091389 | disease progression, ISO PMID:29537891
- Snrpe: severity, ISO PMID:22876301
- Vav1: ISO from CTD PMID:27158780
- Ipo5: ISO from CTD PMID:27602772
- Btk: exacerbates, ISO PMID:32351880 | susceptibility, ISO PMID:31803536
- Rasa1: ISO from CTD PMID:27158780
- Xpc: ISO from CTD PMID:21327329 | disease progression, ISO PMID:17508409 | treatment, ISO PMID:21327329
- Sult1a1: ISO PMID:14688021
- Fut8: ISO PMID:29228607
- Uck2 (uridine-cytidine kinase 2): ISO from CTD PMID:27602772
- Gpi1: EXP from CTD PMID:27602772
- Ehf: disease progression, ISO PMID:41320721
- Dok3: disease progression, IMP PMID:20139980
- Fes: treatment, ISO PMID:31573955
- Cct5: ISO from CTD PMID:27602772
- Kras: ISO PMID:11745231; ISO from CTD PMID:22071784
- Xrcc6: ISO from CTD PMID:27602772
- Naip2: ameliorates, ISO PMID:31964418
- Hsp90b1: ISO PMID:23374247
- Tk1: ISO from CTD PMID:27602772
- Tnfsf10: ISO from CTD PMID:24345465
- Srsf1: severity, ISO PMID:23071587
- Rb1: ISO from ClinVar PMID:27993330
- Ipo4: ISO from CTD PMID:27602772
- Gjb2: ISO PMID:16637067
- Fpr2: ISO from ClinVar PMID:27993330
- Mapk14: exacerbates, HEP PMID:31969449
- Htr4: ISO from ClinVar PMID:27993330
- Rrm2: ISO from CTD PMID:27602772
- Runx1: ISO PMID:28926105
- Adam19: ISO from ClinVar PMID:27993330
- Myc: ISO PMID:20033209; ISO from CTD PMID:26656844
- Zfhx3: ameliorates, ISO PMID:32653938
- Pik3r1: ISO PMID:26695082
- E2f3: ISO PMID:16938365
- Pramex1: ISO PMID:27241212
- Hk1: ISO from CTD PMID:27602772
- Dok2: ISO PMID:20139980 | disease progression, IGI PMID:30475228; IMP PMID:20139980 | exacerbates, IMP PMID:24255704
- Snrpg: ISO from CTD PMID:27602772
- Mir193b: severity, ISO PMID:39972491
- Egf: ISO PMID:26625757
- Eif3e: ISO from CTD PMID:27602772
- Mcl1: severity, ISO PMID:31200834 | treatment, ISO PMID:31200834
- Mir432: ISO PMID:26942465 | disease progression, ISO PMID:26942465
- Foxa1: ISO PMID:12234996; ISO PMID:29072684; ISO from CTD PMID:34254728
- Gnpnat1: ISO from CTD PMID:27602772
- Idh2 (isocitrate dehydrogenase 2 (NADP+), mitochondrial): ISO PMID:30128035 | severity, ISO PMID:29465809
- Mki67: disease progression, ISO PMID:26942465
- Hras: ISO from CTD PMID:26558449
- Erbb4: disease progression, ISO PMID:26824984
- Suclg2: ISO from CTD PMID:27602772
- Ms4a1: ISO from CTD PMID:22514692
- Apoa1: ISO from CTD PMID:19381893
- Ncapg: ISO from CTD PMID:34419073
- Mrpl12 (mitochondrial ribosomal protein L12): ISO from CTD PMID:27602772
- Cdk4 (cyclin dependent kinase 4): ISO from ClinVar PMID:11756559; ISO PMID:9751261
- Csrp3: ISO from CTD PMID:27602772
- Bhlhe41: ISO PMID:18223678
- Jun: severity, ISO PMID:39972491
- H2bc4: ISO from CTD PMID:27602772
- Bap1: ISO from CTD PMID:25231345
- Bzw2: ISO from CTD PMID:27602772
- Fut2: treatment, ISO PMID:29228607
- Irak3: ISO PMID:21278795
- Eef2k: ameliorates, ISO PMID:30522114
- Prdm1: exacerbates, ISO PMID:28378641
- Pik3ca: ISO from ClinVar PMID:15016963; ISO from CTD PMID:22135231
- Htra1: disease progression, ISO PMID:24356998
- Fubp1: ISO PMID:32481602
- Trpv1: IEP PMID:27436516
- Eef2: exacerbates, ISO PMID:21554491
- Fkbp11: ISO from CTD PMID:27602772
- Tyms: ISO from CTD PMID:27602772
- Foxp4: ISO from ClinVar PMID:27993330
- Acsl4: ISO from CTD PMID:27602772
- Calr: treatment, ISO PMID:18245558
- Cadm1: ISO PMID:16814249
- Flt1: ISO from ClinVar PMID:27993330
- Alx1: ISO from ClinVar PMID:27993330
- Kmt2c: disease progression, ISO PMID:32867667 | onset, ISO PMID:30821106
- Hmgb2: ISO from CTD PMID:24366584
- Ddr2 (discoidin domain receptor family, member 2): ISO from CTD PMID:26206333; ISO from ClinVar PMID:27993330
- E2f1: ISO PMID:26695082
- Eno1 (enolase 1, alpha non-neuron): ISO from CTD PMID:19381893
- Sod2: ISO from CTD PMID:19381893
- Klf5: ISO from CTD PMID:27158780
- Fgfr4: disease progression, ISO PMID:16061909; ISO PMID:29402970 | exacerbates, ISO PMID:19296538
- Tpi1: ISO from CTD PMID:27602772
- Igf2r: ISO PMID:12503077
- Jak2 (Janus kinase 2): treatment, ISO PMID:27025877
- Nop56: ISO from CTD PMID:27602772
- Sox30: disease progression, ISO PMID:26330328
- Rpl13a: ISO from CTD PMID:27602772
- Gar1: ISO from CTD PMID:27602772
- Lect2: ameliorates, ISO PMID:30453282
- Sox4: ISO PMID:29882245
- Ehmt2: disease progression, ISO PMID:20940408
- Rpl27a: ISO from CTD PMID:27602772
- Grwd1: ISO from CTD PMID:27602772
- Lmnb1 (lamin B1): ISO from CTD PMID:27602772
- Emx2: exacerbates, ISO PMID:21726823
- Gpx3: ISO PMID:23374247
- Akr1a1: disease progression, ISO PMID:30727821
- Ezh2: disease progression, ISO PMID:24097870
- Atp5pd: ISO from CTD PMID:19381893
- Lmna: ISO from CTD PMID:19381893
- Chrna5 (cholinergic receptor, nicotinic, alpha polypeptide 5): ISO PMID:19223495; ISO PMID:20124469; ISO PMID:23430818; 1 more | disease progression, ISO PMID:19577767 | susceptibility, ISO PMID:20554942; ISO PMID:23314339
- Itgad: severity, ISO PMID:34517527
- Ampd1: severity, ISO PMID:34517527
- Chrna3: ISO PMID:19223495; ISO PMID:24686516; ISO PMID:25233467 | susceptibility, ISO PMID:20554942; ISO PMID:24686516
- Hk2: ISO from CTD PMID:27602772
- Nuf2: disease progression, ISO PMID:32226507
- Alk: ISO from CTD PMID:20979469; ISO from ClinVar PMID:27993330
- Ercc1: ISO from CTD PMID:21327329
- Naa10: ISO from CTD PMID:27602772
- Nudt21: ISO from CTD PMID:27602772
- Apoc3: ISO PMID:19322776
- Lrp1b: disease progression, ISO PMID:18948947
- Ireb2: ISO from ClinVar PMID:27993330
- Map2k1: ISO from CTD PMID:22135231; ISO PMID:29254206
- Rbm10 (RNA binding motif protein 10): ISO PMID:22980975; ISO PMID:29085465; ISO PMID:30955253
- Mir154: ISO PMID:25386559
- Rpsa (ribosomal protein SA): ISO from CTD PMID:27602772
- Tomm40: ISO from CTD PMID:27602772
- Xrcc5: ISO from CTD PMID:27602772
- Dnmt3b: susceptibility, ISO PMID:15528220
- Gart: ISO from CTD PMID:27602772
- Ppan: ISO from CTD PMID:27602772
- Ercc6: ISO PMID:31615563
- Cbx5: disease progression, ISO PMID:22900142
- Slc3a2: disease progression, ISO PMID:19171406
- Rrs1: ISO from CTD PMID:27602772
- Gsdma (gasdermin A): ISO PMID:36505798
- Ccnd1 (cyclin D1): ISO PMID:28824300 | disease progression, ISO PMID:26681199 | treatment, ISO PMID:19355812
- Satb1: ISO from CTD PMID:27602772
- Hells: ISO from CTD PMID:27602772
- H1f10: EXP from CTD PMID:27602772
- Tlr4: ISO from ClinVar PMID:27993330
- Ttf1 (transcription termination factor, RNA polymerase I): ISO from CTD PMID:25851810
- Ptprj: susceptibility, ISO PMID:19672627
- Trp63: ISO from CTD PMID:24880342
- Stk11: ISO from CTD PMID:24793789; ISO from ClinVar PMID:27993330
- Mir21a: IEP PMID:27777637 | disease progression, ISO PMID:29892003
- Xrcc1 (X-ray repair complementing 1): severity, ISO PMID:20003463 | susceptibility, ISO PMID:11104903
- Ogg1: ISO from CTD PMID:23951099
- Arhgap44: ISO PMID:28527113
- Chd4: ISO PMID:28486105 | ameliorates, ISO PMID:32228507 | susceptibility, ISO PMID:29667179
- Timm10: ISO from CTD PMID:27602772
- Csf1r: ISO PMID:23702648
- Ubr5: ameliorates, ISO PMID:32867711
- Gapdh: ISO from CTD PMID:27602772
- Wrap53 (WD repeat containing, antisense to Trp53): severity, ISO PMID:28347242
- Anp32a: ISO from CTD PMID:27602772
- Syt13: severity, ISO PMID:34517527
- Nucleolin: ISO from CTD PMID:27602772
- Hsd17b10: ISO from CTD PMID:19381893
- Apex1: ISO from CTD PMID:27602772
- Mir127: treatment, ISO PMID:27869168
- Ldha: ISO from CTD PMID:27602772
- Rarb (retinoic acid receptor, beta): ISO PMID:26695082
- Sfn: ISO from CTD PMID:19381893
- Map4k4: ISO PMID:33510968 | ameliorates, ISO PMID:28306189 | exacerbates, ISO PMID:22824148
- Rfc4: ISO from CTD PMID:27602772
- Strbp: ISO from CTD PMID:27602772
- Myd88: ameliorates, IMP PMID:30712876 | treatment, IMP PMID:32140881
- Foxp2: ISO from ClinVar PMID:27993330
- Fgf18: ISO PMID:19296538
- Rcl1: ISO from CTD PMID:27602772
- Adam28: ISO PMID:29882245 | disease progression, ISO PMID:30190423 | exacerbates, ISO PMID:26800504 | treatment, ISO PMID:20112342
- Golm1: ISO from CTD PMID:27602772
- Dok1: disease progression, IMP PMID:20139980
- Pcbd1: ISO from CTD PMID:27602772
- Timp3: ISO PMID:23374247
- Birc5: ameliorates, ISO PMID:31964418 | disease progression, ISO PMID:31964418
- Dnmt3a: ISO from ClinVar PMID:21067377
- Erp29: ISO from CTD PMID:19381893
- Ppp3ca: ISO from CTD PMID:27158780
- Cyp1b1: ISO PMID:19358281
- Muc1: ISO PMID:8694545
- Aldh18a1: ISO from CTD PMID:27602772
- Traf4: ISO PMID:29254206
- Srsf2: severity, ISO PMID:23071587
- Il1r2: disease progression, ISO PMID:31921619 | severity, ISO PMID:29942094
- Slc7a5: disease progression, ISO PMID:19171406; ISO PMID:26279756
- Col10a1: ISO PMID:33324550 | disease progression, ISO PMID:33324550
- Nop58: ISO from CTD PMID:27602772
- Mir20a: ISO PMID:26560875
- Spop: ISO PMID:31105033 | ameliorates, ISO PMID:30607139
- Anapc2: severity, ISO PMID:12036940
- Ahr (aryl-hydrocarbon receptor): ISO from CTD PMID:12597446
- Alb: ISO from CTD PMID:19381893
- Anxa1: ISO from CTD PMID:19381893
- Ergic3 (ERGIC and golgi 3): ameliorates, IMP PMID:27588471 | disease progression, ISO PMID:23374247
- Fgf10: ISO from ClinVar PMID:27993330
- Capg: ISO from CTD PMID:19381893
- Fbl: ISO from CTD PMID:27602772
- Timm8a1: EXP from CTD PMID:27602772
- Adgrg6: ISO from ClinVar PMID:27993330
- Cdk12 (cyclin dependent kinase 12): ISO from ClinVar
- Crebbp: ISO from CTD PMID:27158780
- Gsdmd: ISO PMID:36505798
- Srr (serine racemase): ISO from CTD PMID:27602772
- Msh2: ISO PMID:16614121
- Fasn: ISO from CTD PMID:27602772
- Eml4: ISO from CTD PMID:22980554
- Abce1: severity, ISO PMID:18788636
- Sftpc: ISO from CTD PMID:25851810
- Clptm1l: ISO from CTD PMID:22675468; ISO PMID:24366883 | ameliorates, ISO PMID:24366883 | susceptibility, ISO PMID:19955392; ISO PMID:23738012; ISO PMID:23908149; 2 more
- Eif2b5: ISO from CTD PMID:24366584
- Mre11a: EXP from CTD PMID:27602772
- Trf: ISO from CTD PMID:19381893
- Smarcc1: ISO from CTD PMID:27602772
- Top2a: ISO from CTD PMID:27602772 | disease progression, ISO PMID:32201520
- Plod2: disease progression, ISO PMID:29072684
- Alox12b: ISO from CTD PMID:30258081
- Mir31: ISO PMID:27215092 | disease progression, ISO PMID:23946296 | severity, ISO PMID:26657862; ISO PMID:29367106
- Cd163: ISO from ClinVar PMID:27993330
- Gng11: ISO from CTD PMID:24366584
- Sox2: ISO from CTD PMID:25184679
- Prnp: severity, ISO PMID:39972491
- Tns1: disease progression, ISO PMID:38696904
- Azgp1: ISO PMID:17724461
- Rangrf: ISO from CTD PMID:27602772
- Alox5: ISO from CTD PMID:30258081
- Psat1 (phosphoserine aminotransferase 1): ISO from CTD PMID:27602772
- Braf: ISO from ClinVar PMID:12068308; ISO from CTD PMID:22135231
- Fas: ISO PMID:29254206
- Anxa5: ISO from CTD PMID:19381893
- Sdc1: ISO PMID:23374247
- Dusp26: severity, ISO PMID:34517527
- Ep300: ISO from CTD PMID:27158780
- Ccnd2: disease progression, ISO PMID:30308939
- Ahcy: ISO from CTD PMID:27602772
- Cmtr2 (cap methyltransferase 2): ISO from CTD PMID:27158780
- Slc19a1: ISO from ClinVar PMID:15457444; ISO from CTD PMID:27602772
- Slc67a1 (solute carrier family 67 member 1): ISO from ClinVar PMID:27993330 | disease progression, ISO PMID:32726996
- Rin3: ISO from ClinVar PMID:27993330
- Col6a5: susceptibility, ISO PMID:32193401
- Ptprb: ISO PMID:7981622 | disease progression, ISO PMID:29254206
- Foxp1: ISO PMID:16023287
- Eif2b1: ISO from CTD PMID:27602772
- Stk39: ISO from CTD PMID:27602772
- Pign: ISO from CTD PMID:27602772
- Prkn: ISO from ClinVar PMID:10072423
- Aqp4: ISO from CTD PMID:27602772
- Arhgap35: ISO from CTD PMID:27158780
- Hoxb7: severity, ISO PMID:22911672
- Chrnb4: ISO PMID:20124469; ISO PMID:22945651
- Ercc6l: exacerbates, ISO PMID:35150321
- Msh6: ISO from CTD PMID:21327329
- Eif2b4: ISO from CTD PMID:24366584
- Serpina3n: ISO PMID:8620411
- Dpt: severity, ISO PMID:34517527
- Junb (jun B proto-oncogene, AP-1 transcription factor subunit): ISO from CTD PMID:24366584
- Abcb1b: EXP from CTD PMID:27602772
- Apc (APC, WNT signaling pathway regulator): ISO from ClinVar PMID:27993330
- Ptch1: ISO from ClinVar PMID:27993330; ISO PMID:33359005
- Fgf9: ISO PMID:19296538; ISO PMID:19358281 | disease progression, ISO PMID:20464547
- Rpl10a (ribosomal protein L10A): ISO from CTD PMID:27602772
- Pitx2: ISO from ClinVar PMID:27993330
- Iqsec1: disease progression, ISO PMID:24902879
- Plcg1: exacerbates, ISO PMID:33077911
- Erbb3: disease progression, ISO PMID:26824984
- Ptpn13: ISO PMID:22245727 | exacerbates, ISO PMID:33536603 | susceptibility, ISO PMID:19672627
- Gsdmc2: ISO PMID:36505798 | severity, ISO PMID:36505798
- Npm3: ISO from CTD PMID:27602772
- Frzb: severity, ISO PMID:27623992
- Cyp24a1: ISO PMID:24736069 | ameliorates, ISO PMID:25519225; ISO PMID:27793774
- Xpo1: exacerbates, ISO PMID:33268793
- Ikzf1: ameliorates, ISO PMID:33738286 | exacerbates, ISO PMID:32787735
- Src: severity, ISO PMID:12826049
- Muc5ac: ISO from ClinVar PMID:27993330
- Polr1d: ISO from CTD PMID:27602772
- Axin2: disease progression, ISO PMID:30346805 | susceptibility, ISO PMID:16820935
- Lrrc56: ISO from ClinVar PMID:11150980
- Map2k4: IMP PMID:12231543 | severity, IMP PMID:21896780
- Slc4a7: ISO from CTD PMID:27602772
- Alx4: disease progression, ISO PMID:18978557
- Smad4: ISO from ClinVar PMID:10479724
- Nell2: severity, ISO PMID:34517527
- Snrpb: severity, ISO PMID:22876301
- Msh3: ISO from CTD PMID:21327329
- Ttr (transthyretin): ISO PMID:26943652
- Snord22: ISO from CTD PMID:27602772
- Impdh2: ISO from CTD PMID:27602772
- Pold1: exacerbates, ISO PMID:33442399
- Gsdme: severity, ISO PMID:36505798
- Cdc73: exacerbates, ISO PMID:21692036
- Nlrp3: ISO from ClinVar PMID:27993330
- Slc4a4: ISO from CTD PMID:27602772
- Mrps5: ISO from CTD PMID:27602772
- Birc3: exacerbates, ISO PMID:33098370
- Idh1: ISO from ClinVar PMID:18772396 | disease progression, ISO PMID:24046070; ISO PMID:29537891
- Srm: ISO from CTD PMID:27602772
- Rac1: ameliorates, IGI PMID:32366477 | exacerbates, ISO PMID:31779616
- Ctnnb1: ISO from ClinVar PMID:10192393
- Cdh1: ISO PMID:16329148
- Kcnj4: ISO from CTD PMID:30512237
- Foxo3: ISO from CTD PMID:19380174
- Rrm1: ISO from CTD PMID:27602772
- Cbx7: ISO PMID:22214847
- Mier3: ameliorates, ISO PMID:35117188
- Mlh1: ISO from ClinVar PMID:27993330
- Rnaseh2a: ISO from CTD PMID:34254728
- Muc4: disease progression, ISO PMID:17126950
- Slc1a5: disease progression, ISO PMID:26279756
- Pou6f1: disease progression, ISO PMID:35504868
- Sos1: ISO from CTD PMID:27158780
- Map2k7: exacerbates, ISO PMID:34236045
- Cxcr4: exacerbates, ISO PMID:19716197; ISO PMID:30103827
- Emsy: ISO PMID:28824300
- Pdcd1: severity, ISO PMID:34517527
- Pten: ISO from ClinVar PMID:27993330
- Arg1: ISO from CTD PMID:27602772
- Tert: susceptibility, ISO PMID:19955392; ISO PMID:23738012; ISO PMID:23908149; 2 more
- Shmt1: ISO from CTD PMID:27602772
- Pabpc4: ISO from CTD PMID:27602772
- Atrx (ATRX, chromatin remodeler): disease progression, ISO PMID:31374064
- Hspb1: ISO from CTD PMID:19381893
- Jmjd6: disease progression, ISO PMID:41320721
- Meox1: ISO from CTD PMID:34837450
- Hnrnpa1: ISO from CTD PMID:27602772
- Slc15a2: ISO from CTD PMID:27602772
- Tgfb2: ISO from ClinVar PMID:27993330
- Dot1l: ISO from CTD PMID:27158780
- Rpl36a: ISO from CTD PMID:27602772

Shown not to apply (2):
- Msh2 : no association, ISO PMID:16614121
- Clptm1l : no association, ISO PMID:24861918

Further genes annotated to more specific terms (9):
- Mir144 (microRNA 144)
- Mir345 (microRNA 345)
- Egr1 (early growth response 1)
- Mir130a (microRNA 130a)
- Mir497 (microRNA 497)
- Gstp1 (glutathione S-transferase, pi 1)
- Mir19a (microRNA 19a)
- Dnmt1 (DNA methyltransferase 1)
- Mir362 (microRNA 362)

Identifier: DOID:3910
Synonyms: adenocarcinoma of lung; bronchogenic lung adenocarcinoma; LUAD; nonsmall cell adenocarcinoma; non-small cell lung adenocarcinoma; PADC
Parent terms: is a adenocarcinoma; is a lung non-small cell carcinoma
Child terms with annotated genes: bronchiolo-alveolar adenocarcinoma (14)
